Organism: Mus musculus
Source: miEAA, miRPathDB GO Biological process mature

microRNAs (19):
mmu-miR-331-3p mmu-miR-291b-5p mmu-miR-5133 mmu-miR-3475-3p mmu-miR-1960 mmu-miR-3074-1-3p mmu-miR-3077-3p mmu-miR-493-3p mmu-miR-486a-5p mmu-miR-378a-3p mmu-miR-673-3p mmu-miR-1968-5p mmu-miR-335-5p mmu-miR-486b-5p mmu-miR-1224-5p mmu-miR-3058-5p mmu-miR-328-3p mmu-miR-409-3p mmu-miR-291a-5p

microRNA set: T cell mediated cytotoxicity
